MPO Gene-Phenotype Associations
Organism: Mus musculus (genes given as human orthologs)
Source: Harmonizome
observed phenotypes of transgenic mice collected from mouse phenotyping studies

decreased circulating copper level: ATP7A, ATP7B, STEAP3
  less than the normal concentration of copper in the blood (Mammalian Phenotype Ontology, MP_0006349)
caudal vertebral transformation: HOXC10, HOXC13, HOXD9, PPP5C, RPL38, SYTL1
  homeotic transformation of any caudal vertebrae to adopt the fate of another vertebrae (Mammalian Phenotype Ontology, MP_0004614)
increased diameter of radius: FGF9, GLI3, HOXA11, PKDCC
  increased width of the cross-sectional distance that extends from one lateral edge of the radius, through its center and to the opposite lateral edge (Mammalian Phenotype Ontology, MP_0008161)
pancreas hypoplasia: ATF4, ONECUT1, PBX1, PDX1, RDH10, THBS1
increased schwannoma incidence: PRKAR1A
  greater than the expected number of benign, encapsulated nerve sheath tumors composed of Schwann cells, in a specific population in a given time period; usually associated with a peripheral or cranial nerve (Mammalian Phenotype Ontology, MP_0010310)
small trigeminal motor nucleus: CNTFR
  reduced size of the group of motor neurons innervating the muscles of mastication (Mammalian Phenotype Ontology, MP_0000912)
enlarged parathyroid gland: CASR, MEN1, PTH, PTHLH, VDR
  increased size of the two small, paired endocrine glands, usually found embedded in the connective tissue capsule on the posterior surface of the thyroid gland; they secrete parathyroid hormone (PTH) that regulates calcium and phosphorous metabolism (Mammalian Phenotype Ontology, MP_0003112)
increased birth weight: GNAS, IGF2R
  increase in average weight at birth compared to controls (Mammalian Phenotype Ontology, MP_0009673)
small uterine cervix: FANCL, HOXA13, KISS1R
  reduced size of the lower opening of the uterus to the vagina (Mammalian Phenotype Ontology, MP_0009226)
abnormal respiratory sounds: CHRNE, DNAI1, EDARADD, TRAF4, TTLL1
  any anomaly in the noises heard over any part of the respiratory tract (Mammalian Phenotype Ontology, MP_0001950)
decreased cerebellar granule cell number: PRKAB1, PURA, RORA, RPL27A, SCN8A, TNIK
  reduction in the number of the small neurons of the granule cell layer that send parallel fibers to the upper molecular layer, where they synapse with Purkinje cell dendrites (Mammalian Phenotype Ontology, MP_0008924)
abnormal cerebrospinal fluid production: TP73
  anomaly in the normal output of the fluid that fills the ventricles and other cavities of the brain and spinal cord (Mammalian Phenotype Ontology, MP_0001911)
abnormal interdental cell morphology: SLC12A2, TGFB2
  any structural anomaly of the long, spindle-shaped cells arranged in parallel rows, oriented with their vertical axis perpendicular to the luminal surface of the spiral limbus; they secrete potassium ions into the endolymph and secrete the tectorial membrane (Mammalian Phenotype Ontology, MP_0004482)
decreased susceptibility to experimental autoimmune myasthenia gravis: CTSS, HLA-DQB1, IFNGR1, IL1B
  reduced likelihood that an organism will develop disease symptoms similar to human myasthenia gravis upon induction with antigens to acetylcholine receptor subunits (Mammalian Phenotype Ontology, MP_0004824)
decreased superior colliculus size: DYRK1A, EN1, LMX1B, OTX1, TAL2
  decreased size of the paired superior eminence of the mesencephalic tectum (Mammalian Phenotype Ontology, MP_0002892)
decreased lung endothelial cell migration: DCBLD2, PECAM1
  reduced or slower movement of endothelial cells or their precursors to the appropriate location in the pulmonary vasculature (Mammalian Phenotype Ontology, MP_0011134)
pale lung: ADAM17, CREB1, ERRFI1, PTGES3, WWTR1
  lung lacking normal reddish coloration; often occurs with a bloodless or reduced vasculature condition (Mammalian Phenotype Ontology, MP_0010887)
degranulated pancreatic beta cells: ALMS1, ASIP, CPE, INS, LEPR
  insulin-secreting cells of the pancreas do not contain vesicles containing insulin (Mammalian Phenotype Ontology, MP_0009255)
disorganized dorsal root ganglion: FKBP8, MSGN1, MYCN, PAX3, TCOF1, UNCX
  loss of segmentation pattern of dorsal root ganglia or loss of regular spacing between the ganglia (Mammalian Phenotype Ontology, MP_0000962)
absent cochlear nerve compound action potential: ESPN, MIR96, MYO6, SLC17A8, SOX2
  absence of the combined potentials resulting from activation of the auditory division of the eighth cranial nerve (Mammalian Phenotype Ontology, MP_0004416)
umbilical cord hemorrhage: F9
  bleeding into or from the umbilical cord (Mammalian Phenotype Ontology, MP_0012305)
decreased interleukin-9 secretion: IL13, IL17RA, IL17RB, IL23R, IL25, NFIL3
  reduction in the production or release of a multifunctional cytokine secreted by primarily by activated TH2 cells that may play a role as a regulator of allergic inflammation, and has been shown to enhance the growth and differentiation of mast cells, and can act on a variety of other immune cells (Mammalian Phenotype Ontology, MP_0008712)
abnormal hormone-sensitive lipase activity: LPIN1
  anomaly in the ability to catalyze the reactions: diacylglycerol + H2O = monoacylglycerol + a carboxylate; triacylglycerol + H2O = diacylglycerol + a carboxylate; and monoacylglycerol + H2O = glycerol + a carboxylate (Mammalian Phenotype Ontology, MP_0011589)
abnormal b cell receptor editing: FAS
  any anomaly in the process of replacing receptors on B cells, in which RAG gene expression allows continued light-chain gene rearrangement and expression of a new light change which combines with the previous heavy chain to form a new receptor (Mammalian Phenotype Ontology, MP_0008766)
increased duodenum adenocarcinoma incidence: HTATIP2
abnormal spinal cord lateral motor column morphology: AFG3L2, GDNF, GFRA1
  any structural anomaly of the subclasses of motor neurons which innervate muscles in the limb; motor neurons in the lateral motor column are further organized into pools, each of which innervates a specific muscle in the limb (Mammalian Phenotype Ontology, MP_0009684)
increased response to stress-induced hyperthermia: B4GALT5, DLG4, GTF2IRD1, SETD1A, ULK2
  greater increase or faster than expected increase in core body termperature in response to stress or anticipatory anxiety (Mammalian Phenotype Ontology, MP_0010166)
abnormal ventricle papillary muscle morphology: DES, MOSPD3, MYBPC3, RXRA
  any structural anomaly of one of the group of myocardial bundles which terminate in the chordae tendineae that attach to the cusps of the atrioventricular valves; each ventricle has an anterior and a posterior papillary muscle; the right ventricle sometimes has a septal papillary muscle (Mammalian Phenotype Ontology, MP_0004058)
increased hindbrain size: HIF1A, KDM2B
  greater than average size of the part of the brain developed from the posterior of the three primary brain vesicles of the embryonic neural tube from which the metencephalon and myelencephalon are derived (Mammalian Phenotype Ontology, MP_0012265)
decreased creatine kinase level: WHRN, NDUFS3, PCMT1, TCEAL5
  decreased level of the enzyme that catalyzes the reversible transfer of creatine to phosphocreatine (Mammalian Phenotype Ontology, MP_0020281)
